Gene set: Spitz nevus
Species: Homo sapiens
Database: Enrichr library Rare Diseases GeneRIF Gene Lists
Set type: genes associated with a disease
Resource: https://www.ncbi.nlm.nih.gov/gene/about-generif

Genes (49):
- ALK (ALK receptor tyrosine kinase)
- BAP1 (BRCA1 associated deubiquitinase 1)
- BRAF (B-Raf proto-oncogene, serine/threonine kinase)
- CDC7 (cell division cycle 7)
- CDH1 (cadherin 1)
- CDH2 (cadherin 2)
- CDKN2A (cyclin dependent kinase inhibitor 2A)
- DEK (DEK proto-oncogene)
- EPHB6 (EPH receptor B6)
- ETV6 (ETS variant transcription factor 6)
- EZH2 (enhancer of zeste 2 polycomb repressive complex 2 subunit)
- GNA11 (G protein subunit alpha 11)
- GNAQ (G protein subunit alpha q)
- H2AX (H2A.X variant histone)
- HOXA1 (homeobox A1)
- HRAS (HRas proto-oncogene, GTPase)
- IGF2BP3 (insulin like growth factor 2 mRNA binding protein 3)
- IL17A (interleukin 17A)
- IL23A (interleukin 23 subunit alpha)
- KIT (KIT proto-oncogene, receptor tyrosine kinase)
- LEPR (leptin receptor)
- LGALS3 (galectin 3)
- MET (MET proto-oncogene, receptor tyrosine kinase)
- MIR155 (microRNA 155)
- MIR21 (microRNA 21)
- MIR211 (microRNA 211)
- MKI67 (marker of proliferation Ki-67)
- MLANA (melan-A)
- MYO5A (myosin VA)
- NODAL (nodal growth differentiation factor)
- NRAS (NRAS proto-oncogene, GTPase)
- NRP2 (neuropilin 2)
- NTRK1 (neurotrophic receptor tyrosine kinase 1)
- NTRK3 (neurotrophic receptor tyrosine kinase 3)
- PRKAR1A (protein kinase cAMP-dependent type I regulatory subunit alpha)
- PRKCA (protein kinase C alpha)
- PROM1 (prominin 1)
- PTGDS (prostaglandin D2 synthase)
- PTGS2 (prostaglandin-endoperoxide synthase 2)
- S100A6 (S100 calcium binding protein A6)
- SLC2A1 (solute carrier family 2 member 1)
- SLC2A3 (solute carrier family 2 member 3)
- SOX10 (SRY-box transcription factor 10)
- TERT (telomerase reverse transcriptase)
- TP73 (tumor protein p73)
- TRPM1 (transient receptor potential cation channel subfamily M member 1)
- UBE2C (ubiquitin conjugating enzyme E2 C)
- VIM (vimentin)
- WT1 (WT1 transcription factor)
